SESN2 (Homo sapiens): relations recorded in curated interaction databases

SESN2 interacts with ATG13 (IntAct/BioGRID) [PMID 25040165]; ATG9A (BioGRID) [PMID 34369648]; CFTR (IntAct) [PMID 36012204]; CRYAA (BioGRID) [PMID 24453475]; CUL4A (BioGRID) [PMID 36688959]; DEPDC5 (BioGRID) [PMID 28199306]; DHX57 (IntAct/BioGRID) [PMID 28514442, 33961781]; EDEM1 (BioGRID) [PMID 32423001]; EGFR (BioGRID) [PMID 28065597]; EP300 (BioGRID) [PMID 33742100]; GYPA (BioGRID) [PMID 33961781]; HNF4A (BIND) [PMID 14988562]; KCNK3 (IntAct) [PMID 36012204]; KEAP1 (IntAct/BioGRID) [PMID 23274085]; LRRK2 (IntAct) [PMID 31046837]; MAP1LC3B (IntAct) [PMID 25040165]; MDM2 (BioGRID) [PMID 21988832]; METAP2 (BioGRID) [PMID 35114100]; MIOS (IntAct/DIP/BioGRID) [PMID 25263562, 26449471, 26586190, 28199315, 35114100]; NPRL2 (IntAct/BioGRID) [PMID 28199315]; NPRL3 (IntAct/BioGRID) [PMID 25263562, 28199315]; PLEKHA4 (BioGRID) [PMID 31091453]; PRDX1 (BIND/BioGRID/HPRD) [PMID 15105503]; RB1CC1 (IntAct/BioGRID) [PMID 25040165]; RBBP5 (BioGRID) [PMID 33961781].
SESN2 interacts with RBX1 (IntAct/BioGRID) [PMID 23274085, 29294217]; RIGI (BioGRID) [PMID 32513696]; RNF167 (BioGRID) [PMID 35114100]; RNF186 (BioGRID) [PMID 31586034]; SEC13 (IntAct/BioGRID) [PMID 26186194, 28514442, 33961781]; SESN1 (DIP) [PMID 26449471]; SESN3 (DIP) [PMID 26449471]; SQSTM1 (IntAct/BioGRID) [PMID 23274085, 25040165, 27337507]; STAMBPL1 (BioGRID) [PMID 35114100]; SZT2 (IntAct/BioGRID) [PMID 28199315]; TRIM67 (BioGRID) [PMID 36215168]; ULK1 (IntAct/BioGRID) [PMID 25040165, 29330382]; VCP (BioGRID) [PMID 23383273]; WDR24 (IntAct/DIP/BioGRID) [PMID 25263562, 26449471, 26586190, 26972053, 28199315, 35114100]; WDR5 (IntAct/BioGRID) [PMID 26186194, 27705803, 28514442, 33961781]; WDR59 (IntAct/BioGRID) [PMID 25263562, 26972053, 28199315].